Organism: Homo sapiens
Source: miEAA, NPInter mature

microRNAs (2):
hsa-miR-23a-3p hsa-miR-92a-1-5p

microRNA set: HIVEP1
